Disease: Bohring-Opitz syndrome
Species: Homo sapiens
Database: Orphanet rare diseases and associated genes
Description: A rare multiple congenital anomalies syndrome characterized by intrauterine growth retardation (IUGR), postnatal failure to thrive, severe feeding difficulties, microcephaly/trigonocephaly, facial dysmorphism, a recognizable upper limb posture and severe developmental delay. The upper limb posture consists of internal rotation of the shoulders, flexion of the elbows, ulnar deviation of wrists and/or metacarpophalangeal joints.
Identifier: ORPHA:97297
Parent terms: is a Syndromic craniosynostosis; is a Multiple congenital anomalies/dysmorphic syndrome-intellectual disability; is a Genetic multiple congenital anomalies/dysmorphic syndrome-intellectual disability

Associated genes (1):
- ASXL1 (ASXL transcriptional regulator 1): disease-causing germline mutation(s), PMID:21706002
